SOX30 (SRY-box transcription factor 30)
Homo sapiens, ChEA3 tissue library, cervix

Content: genes co-expressed with the factor in samples of this tissue

Co-expressed genes (300):
MAP4K4, ELK3, CYP2J2, VEGFC, NT5E, BTC, TFPI2, RPL29P19, SLC26A7, NHLRC1, CYP24A1, SLC66A1LP, GMNC, TBX18, TMEM171, ELOVL4, SNAI2, PLPPR5, RBM46, SLFN5, SOX9, IRF6, CORO1C, STEAP1, PPP4R4,
PALM2AKAP2, INSYN2B, SDC4, WIF1, PCNPP3, ZNF878, BMAL2, C1orf116, IFIT5, RBM11, EFNB2, BNC1, ZNF879, C18orf54, CAMK2N1, CLTRN, TRPC1, FAM3C, AIDA, NTM, TRAM1L1, RPSAP52, RP11-402P6.12, SPIN1, CGGBP1,
MAJIN, IL36G, BEX2, ZBED2, ESM1, CXCL1, RPL7AP28, BNIP3P4, CPNE4, BEX1, LNX2, EVA1A, ZNF354C, DSTN, FAM3C2P, TMBIM1, CCIN, ZNF658, B3GALNT1, STEAP1B, ZNF518B, TP63, PI4K2B, ADGRF4, PEA15,
NET1, ARL4C, KDF1, MBOAT2, XIRP2, AMIGO2, PAK2, APCDD1L, RNF19B, RNF152, SCOC, MAGEE1, SH2D5, FKBP1A, ALCAM, RP11-83M16.3, PCDHB6, FBXL21P, GSTP1, GCNT1, AD000091.3, CDK15, FGF5, CYGB, GPR87,
LRATD1, SERPINB7, LCE3E, ITGB6, CNTNAP3P2, SNX7, COL22A1, LAMC2, ALDH1A3, S100A2, RAB38, S100A14, RP11-1070B7.2, VSTM2L, ZNF670, EXOC5, RP11-85G20.2, PRNP, AC097711.1, C14orf39, CTNND1, YWHAZ, PTPRZ1, MCC, GPR176,
CAV1, NAA20, C7orf57, SRC, CDC42EP5, ARSI, PCDHA11, SYT1, RADX, LRRC10B, PNLIPRP3, PFN2, CAV2, RAB14, CDH3, GS1-44D20.1, RGS20, GALNT3, ZNF726, PTBP3, HERC3, ZNF658B, INHBA, CTB-60B18.15, SLFN13,
TRNP1, ARF6, PTHLH, PPP1R14C, ANKRD20A10P, IGKV1OR-2, ETS1, EPHB2, TGFA, TNFRSF6B, CDC50B, ARB2BP, KLF7, CDC42, PTPN12, FGFBP1, B4GALT5, CYYR1, FLRT3, ZFP36L1, STK39, ZP4, UAP1, DCBLD2, CTC-454I21.3,
MSANTD3, RP11-1365D11.1, RSPO4, WDFY1, EIF5A2, TMEM125, RP11-478C6.6, RPS26P4, MATN3, PCDHAC1, ACTBL2, RAG1, GPR19, CGB8, FRMD6, GCK, TSPAN16, F3, FAM219A, SERPINA6, MRGPRX3, FHOD3, IL13RA2, SERPINB5, DKK1,
IFT52, KRTAP2-3, RAP2A, INPP4B, EDARADD, TUBAL3, ZNF730, SEMA7A, NRCAM, ISY1-RAB43, PPARD, YWHAQ, HCG4, EMP1, HMGN2P31, CLDN1, DENR, ZNF625-ZNF20, OR2W3, ARL6, NR1H4, KPNA3, EHF, AFAP1L2, PTMA,
GOLT1A, TWSG1, ZSCAN23, KATNAL1, CPNE3, RAB22A, GABRA5, COL17A1, HTR7, FOXD1, RMI1, ZNF560, CCDC8, DTX3L, GRIP1, GPAT2, ANXA2, PREP, EFNB1, OCIAD2, SQOR, BIK, CGB2, KCNQ5, ASAP2,
DZIP1, TRAPPC6B, ARHGAP29, AP3S1, GINS1, PCDHGC3, EMB, SERPINA5, CXorf49, CXorf49B, LAMA3, PCNP, B3GNT5, PCDHGA7, EVC2, HSPE1P3, PTPN1, SRPX, CDHR1, ENC1, NDFIP2, CAP1, SPCS3, PPP2R5E, NEDD1,
EEF1A1P27, ARMC10P1, ELAVL2, IL1A, ADAM19, ZNF204P, GPR180, BCL2L1, STAT1, HNRNPUL2, QRFPR, YWHAE, ARHGEF35, FAM110C, GPR150, CHMP3, ACTR2, FUT8, EHD3, AL590763.16, RP11-163O19.8, GJB3, TPM4, RP11-295P22.2, THSD7B
